Disease: Nontuberculous Mycobacterium Infections
Species: Mus musculus
Database: Rat Genome Database disease ontology annotations
Description: Infections with nontuberculous mycobacteria (atypical mycobacteria): M. kansasii, M. marinum, M. scrofulaceum, M. flavescens, M. gordonae, M. obuense, M. gilvum, M. duvali, M. szulgai, M. intracellulare (see MYCOBACTERIUM AVIUM COMPLEX;), M. xenopi (littorale), M. ulcerans, M. buruli, M. terrae, M. fortuitum (minetti, giae), M. chelonae.
Identifier: DOID:9004729
Synonyms: Atypical Mycobacterial Infection, Disseminated; Atypical Mycobacterial Infection, Familial Disseminated; Atypical Mycobacteriosis, Familial Disseminated; Atypical Mycobacterium Infection; Atypical Mycobacterium Infections; disseminated atypical mycobacterial infection
Parent terms: is a Mycobacterium Infections
Child terms with annotated genes: Buruli ulcer disease (1); immunodeficiency 117 (1); immunodeficiency 38 (1); immunodeficiency 27A (3); immunodeficiency 34 (1); immunodeficiency 33 (1); immunodeficiency 69 (1); Mycobacterium avium complex disease (8)
Evidence codes: IMP mutant phenotype; ISO sequence orthology

Genes annotated directly (6):
- Cftr (CF transmembrane conductance regulator): ISO PMID:18703788; ISO PMID:19858235 | susceptibility, ISO PMID:23514810
- Ifngr1 (interferon gamma receptor 1): ISO from CTD; ISO from ClinVar PMID:10192386 | susceptibility, ISO PMID:8960473
- Il12b (interleukin 12b): susceptibility, ISO PMID:9854038
- Il18 (interleukin 18): ISO PMID:21045270
- Il1r1 (interleukin 1 receptor, type I): IMP PMID:16797208
- Stat1 (signal transducer and activator of transcription 1): susceptibility, ISO PMID:11452125

Further genes annotated to more specific terms (16):
- Adipoq (adiponectin, C1Q and collagen domain containing)
- Cxcl15 (C-X-C motif chemokine ligand 15)
- Cybb (cytochrome b-245, beta polypeptide)
- Gc (vitamin D binding protein)
- H2-Eb1 (histocompatibility 2, class II antigen E beta)
- H2-M2 (histocompatibility 2, M region locus 2)
- Ifng (interferon gamma)
- Ifngr2 (interferon gamma receptor 2)
- Ikbkg (inhibitor of kappaB kinase gamma)
- Il12rb1 (interleukin 12 receptor, beta 1)
- Il17a (interleukin 17A)
- Irf1 (interferon regulatory factor 1)
- Isg15 (ISG15 ubiquitin-like modifier)
- Slc11a1 (solute carrier family 11 (proton-coupled divalent metal ion transporters), member 1)
- Tnf (tumor necrosis factor)
- Vdr (vitamin D (1,25-dihydroxyvitamin D3) receptor)
